Organism: Homo sapiens
Source: Harmonizome dataset GO Biological Process Annotations 2023
Set type: biological process
Association: gene-biological process associations from curated gene annotations
Measurement: association by literature curation

Genes (52):
AAAS, CAPN6, CCDC40, CCDC66, CCSER2, CDK5RAP2, CFAP206, CFAP46, CFAP74, CHP1, CLASP1, CLIP1, DNAAF1, DRC4, FOXJ1, GAS2L1, GAS2L2, HOATZ, IFT56, JHY, KIF20A, LRGUK, LRRC43, MAP1S, MARK4,
MTCL1, NAV1, NCKAP5, NCKAP5L, NUMA1, PIERCE1, PIERCE2, PLK1, PSRC1, RP1, RP1L1, RSPH1, RSPH4A, RSPH6A, RSPH9, SPACA9, SPAG16, SPAST, SPEF1, STK36, TOGARAM1, TPPP, TPPP2, TPPP3, TRIM46,
TTLL3, ZNF207

Gene set: microtubule bundle formation
A process that results in a parallel arrangement of microtubules. (Gene Ontology, GO_0001578)
Link: http://amigo.geneontology.org/amigo/term/GO_0001578
